# potassium channel complex

Organism: Canis lupus familiaris
Source: Gene Ontology annotations
Aspect: cellular component
Evidence codes: IEA electronic annotation

An ion channel complex through which potassium ions pass.

Genes annotated directly: part of, IEA (4):
CCDC51, KCNA5, KCNK4, KCNQ1

Further genes annotated to more specific terms (74):
A0A8I3NFJ8, A0A8I3P4I4, A0A8I3PYI8, ABCB8, ABCC8, AMIGO1, CNTNAP2, CTTN, DPP10, DPP6, GRIK2, GRIK3, GRIK5, HCN1, HCN2, HCN3, HCN4, KCNA1, KCNA10, KCNA2, KCNA3, KCNA4, KCNA6, KCNA7, KCNAB1,
KCNAB2, KCNAB3, KCNB1, KCNB2, KCNC1, KCNC2, KCNC3, KCNC4, KCND1, KCND2, KCND3, KCNE2, KCNE3, KCNE5, KCNF1, KCNG1, KCNG3, KCNG4, KCNH1, KCNH2, KCNH5, KCNIP1, KCNIP2, KCNIP3, KCNIP4,
KCNJ11, KCNJ3, KCNJ8, KCNJ9, KCNMA1, KCNMB1, KCNMB2, KCNMB3, KCNMB4, KCNQ2, KCNQ3, KCNQ4, KCNQ5, KCNS1, KCNS2, KCNS3, KCNV1, KCNV2, LRRC26, LRRC38, LRRC52, LRRC55, NRROS, SLC5A3

Identifier: GO:0034705
Parent terms: is a cation channel complex
Child terms with annotated genes: voltage-gated potassium channel complex (69); inward rectifying potassium channel (3); kainate selective glutamate receptor complex (3); mitochondrial ATP-gated potassium channel complex (2)
